Organism: Homo sapiens
Source: Harmonizome dataset DrugBank Drug Targets
Set type: drug
Association: protein-drug associations by manual literature curation
Measurement: association by literature curation

Genes (12):
ABCC2, ALDH1L1, AMT, ATIC, FTCD, MTFMT, MTHFD1, MTHFD2, MTHFR, MTR, SHMT1, SHMT2

Set: Tetrahydrofolic acid
A group of heterocyclic compounds based on the 5,6,7,8-tetrahydropteroic acid skeleton conjugated with one or more L-glutamic acid units. (Chemical Entities of Biological Interest Ontology, CHEBI_26907)
Link: http://www.drugbank.ca/drugs/DB00116
